Gene list: hsa-miR-4514
Species: Homo sapiens
Database: Harmonizome dataset TargetScan Predicted Nonconserved microRNA Targets
Link: http://www.targetscan.org/cgi-bin/targetscan/vert_70/targetscan.cgi?mirg=hsa-miR-4514
Set type: microRNA
Association: target gene-microRNA associations predicted using nonconserved miRNA seed sequences
Measurement: association by computational motif search

Genes (699):
MED31, EIF1AY, LCE1D, CYP4V2, NMUR2, DIS3L2, PHTF2, STYXL1, ZNF687, RPEL1, LMO7, PCDHB10, NBPF3, PCDHB12, IFIT5, PSMA8, SLC26A7, MAPKAPK3, DDX23, CYTIP, AVIL, TRMT5, ZSCAN2, SCFD2, WBP1,
FAM234A, KCNG4, ACSBG2, MET, DGKQ, ZIK1, CMTM4, BET1, ABTB3, ITGB3BP, FBXO10, PABPC4L, EIF4E3, NBPF15, ZNF12, SMIM24, TMPRSS6, APOBEC3D, CEP72, CREB3L3, LYZ, NPR3, AKTIP, ENTPD4, MYBBP1A,
OR2C3, XRCC6, YTHDF1, SLC14A1, LCE1E, RASD2, TRPC6, ABCC3, EOLA1, TMEM86A, PIAS3, FOXM1, CHDH, SLC5A1, AP2B1, NFATC4, PAK4, SNRPE, SYNE2, DENND1B, CYP7A1, KCNJ15, CYP11B1, RMP64, CFAP90,
BEST2, TPD52L3, INSM2, NOTCH2, FYRD1, VWA5A, TSPAN16, GCSAM, VCAM1, SGTA, PCSK7, AAGAB, ANKFY1, GYPE, GYPB, TGFB3, EVL, ZC3H7A, BCL2L11, PLPP7, CREB3L4, SCGB3A2, HGF, ZNF250, DDX21,
CCNT2, HAND1, ZHX1-C8orf76, STRIP1, UPB1, ATP5PB, TREM2, CYP11B2, SERPINB8, PECAM1, TGFBI, RHPN1, PRR5L, SYCP2L, PALM, GNAL, DNALI1, ERV3-1, COL22A1, SLC13A3, HMOX2, SAP130, WWC1, HLA-DPB1, MRPL11,
SLC75A1, PTPRM, DENND6B, TUBG1, API5, EEF1AKMT3, LTBR, WSCD2, TMEM185A, MUC15, SRPK3, CDCA5, PTGS1, CD300LF, GYG2, CTSC, PHACTR1, UNC5CL, KLHL26, SCRN3, CNGA3, SMLR1, CHMP4A, R3HDM4, EXOC6,
ANKMY1, XIRP1, ECPAS, P2RX3, DVL1, TNK2, MIIP, DOCK5, DUSP19, PAM, UBN1, PPP6R2, KL, ALAD, KCNK13, MRM1, ZNF444, IRX2, CMTM3, CWC15, RNF44, ARL8B, PARN, NECTIN4, KCNJ18,
TMEM9B, C6orf120, TNFRSF10D, ATG16L1, NAA60, VPS41, CD99, FAM3D, KIAA0825, RBCK1, ANGPT2, KRTAP10-11, LCE1C, PSAP, C1QTNF6, EPHA8, PTRH1, SH3BGR, TBX4, TMEM67, MOV10, NFATC1, FTSJ3, KCNJ12, SELENOM,
JAG1, OTUD6B, ITPK1, SZT2, TMEM88, KRTAP5-8, RASSF8, FAM110B, FUT6, GPR17, PFDN1, PIAS1, ANKS6, CHMP7, FGFRL1, RTCB, E2F5, KLF16, GMEB2, ANGPT4, ZNF581, MRPS18A, HK1, TRPC4AP, GOLGA7B,
RNF40, TAFAZZIN, THBS1, L3MBTL2, SERPINA1, GPR88, PNPLA2, TAGAP, SLC12A1, SLC45A3, GCLM, SLC26A2, NME6, NNT, PDGFRB, ADORA1, PBXIP1, SPINK5, ADGRE5, CLXN, ADGB, MED29, COQ10A, DPP9, VSIG1,
SLC30A9, MMEL1, PTCD3, MISO1, MOSPD2, SNAI1, RTN4IP1, PRMT2IP, PIEZO1, MASP2, TMEM63C, GNPDA2, RIT2, TRIAP1, CES3, RNF41, IL22RA1, LIPG, HTR5A, RAB4A, PTPRT, MBD1, HYAL3, PRSS16, NHLRC4,
TLR4, CDKL2, MED21, PRKG2, ANPEP, ALDH3B1, RFC5, DHRS12, PPP6R3, XRCC3, FLVCR2, SLC27A4, SLC9B1, ZNF530, RPRM, PAQR5, NOTCH3, VTI1A, SREK1IP1, KLK10, INSL5, RNF19A, XRRA1, LOC100506422, PLEKHJ1,
MADD, ITCH, GINS4, MANEAL, KCNQ4, SLC25A45, PLEKHB2, FRK, NBR1, SP8, TPD52L2, F8, CSF1, FBXO34, CAMKK2, SH2D7, GRAP2, C3orf18, ZNF480, FNDC10, MIMS1, SYP, VWA3A, AMPD3, SNX11,
PGM2L1, COL6A5, TMEM87A, CHRFAM7A, AP3M1, DEPDC1B, CT55, UBL3, CDC42EP4, FAM193A, LAMP3, AGTRAP, TMEM63A, ATP5MJ, TFAP2C, NT5C1B-RDH14, G6PD, GCC1, UGT3A1, RDH14, TSPAN2, CYTH4, PSORS1C1, ASPH, SP100,
KCND3, ACE, TTYH2, SASH3, ING3, ACTC1, SLC37A1, RBM18, QNG1, SPRTN, TARP, NFIL3, POLR2F, DSC3, CIBAR2, HPCAL1, ATP4A, AMTN, MPEG1, SPRY4, CNTNAP3, TTC39C, TRIM14, EGFL7, PRKACG,
DEDD, PPM1H, SCN4A, SLC19A2, C14orf180, UPK1B, PRKAR1A, DNAAF9, AQP1, ADAM22, DNAJB2, KRTAP5-7, GPX2, INTS7, MEGF8, DBH, SPTSSB, ZNF225, CFAP119, KRT73, CEP44, CACNA2D4, USP13, PRKX, NUDT16L1,
LYPLAL1, METTL21A, PFKFB1, RIC8A, ST7L, DRC9, TP53TG3, G3BP2, INO80, SGPP1, ZBTB47, JPT1, CDAN1, TPD52L1, PRKAG1, SMARCAD1, TOX, CDA, ZNF623, TMEM267, CNNM2, LHFPL4, ZNF117, PRRG4, TRERF1,
DLX1, CCL25, GEMIN8, MIGA2, MLXIP, INF2, ZFYVE1, CDC5L, CD37, ZC2HC1C, MSI2, PDCD1, DMAC1, ZBTB38, APCDD1L, NBL1, CRLF3, TP53TG3B, PCF11, KCNG1, WDFY3, AGFG1, CHRM3, TFPI, MICOS10-NBL1,
SLC68A1, HGSNAT, POMC, ADH4, FAM120C, SYNPO, EDDM3B, SLC37A2, SOX9, KIR2DL4, PHF12, ULK1, C19orf84, STAU2, KIR2DL1, KIR2DL2, IDI2, CENPN, FAM171A1, HIBCH, NIFK, BTBD7, RNF213, MTMR4, STARD5,
FAM78A, CHST14, PFAS, CD5L, KIR2DL5A, PLAUR, NELFA, ZNF671, SLU7, OIP5, UBIAD1, OLFM2, RORB, ABLIM2, KIR3DL1, TMEM139, TBXA2R, KIR3DS1, CTDSP1, DCUN1D2, TTC5, LGR4, C18orf54, NPC1L1, DNAJB12,
MPIG6B, SOCS2, TAL2, IL1B, KIR2DL5B, SPINK6, CPNE7, BIRC7, FOXK2, CIZ1, FXN, BBS5, FAM218A, CPSF2, TAB1, CLDN4, KDM2A, HRH4, ZNF524, CD101, BMPER, AVPR1B, WASL, TCF3, CDCA7,
CLASP2, CREG1, PRC1, ZNF100, KIR3DL3, ALG1, UBOX5, PDGFB, SDK2, KRT84, MARK1, ECSCR, LRCH1, XKR9, MASP1, VSIR, ACTR8, MCTP2, LIM2, NMNAT3, MID1, HECTD4, NEU1, SLC25A37, NAA50,
RAE1, NXF1, NISCH, CHRNA7, ACSBG1, TTLL11, IL18BP, ITGAL, SPRY3, DHX34, DHX33, LRP4, SLC9A1, PDE11A, SDR42E1, XBP1, PLEKHA7, PDE7A, ZNF229, ZNF497, KIR2DL3, FANCC, STRN3, CDH17, CCDC120,
CALCB, BPHL, ANO3, CCDC97, SETBP1, NAB1, CFAP263, LRRTM2, PPP1R11, CD96, STK38L, HEATR1, F11, BTN3A1, CYP4A11, SHLD2, ADAMTS5, PRRX1, PAGR1, AKAP19, TOR1A, FAM120AOS, ARHGAP42, CCDC60, MPP2,
RFXAP, GALNT4, TNFRSF19, ALDH18A1, PEX3, CILP2, NSD3, ATP6V0A1, CAMK2N1, LTO1, TNFRSF1B, POC1B-GALNT4, EPCIP, EDNRA, ST6GAL1, BLMH, WNT3A, MAP7D3, UCP3, DDO, MBLAC1, TSPAN17, ZNF44, MCHR2, CHRDL1,
AXIN2, MEST, BSDC1, ARID5B, PPP1R3F, SH3GL1, SLC34A1, PLAAT3, KIR2DS4, SLC25A23, SMC1A, SLC5A3, RPIA, PDE4B, ANKS4B, TMEM98, ESRRG, CHRAC1, OTUB2, GRB10, ULK4, HABP2, PDE6B, SEMA3E, LILRA6,
MYADM, GFER, ARID4B, VIPAS39, TMCC2, TM2D2, PNPLA7, KPRP, KIR2DS2, CD40, ARIH1, TRMT44, ZNF35, ADRA1A, SLC34A2, KLK3, SSH3, ZER1, GOSR1, ERMAP, RAB11FIP5, FLT1, HOXB3, ATP13A3, P3H2,
PGGHG, AMOTL1, SUPT4H1, CDC42EP1, ARSA, CYP8B1, ARHGAP39, KIR2DS5, EMB, CASP10, NHERF4, MORC3, SUPT6H, FAM221B, CT45A5, ADA2, MTCH1, GXYLT2, BTN3A3, BTN3A2, CSNK1D, SEPHS2, ZNF502, POP1
